Organism: Homo sapiens
Source: Enrichr library lncHUB lncRNA Co-Expression
Set type: genes whose expression correlates most with the named gene across public RNA-seq samples
Resource: https://amp.pharm.mssm.edu/lnchub/

Genes (100):
- MEN1 (menin 1)
- ATXN2L (ataxin 2 like)
- FZD2 (frizzled class receptor 2)
- OTUB1 (OTU deubiquitinase, ubiquitin aldehyde binding 1)
- SOX17 (SRY-box transcription factor 17)
- RPS10 (ribosomal protein S10)
- ASTL (astacin like metalloendopeptidase)
- MEX3A (mex-3 RNA binding family member A)
- WNT7A (Wnt family member 7A)
- FIGNL2 (fidgetin like 2)
- FGF18 (fibroblast growth factor 18)
- GTF3C2 (general transcription factor IIIC subunit 2)
- SF3B6 (splicing factor 3b subunit 6)
- PRR36 (proline rich 36)
- FAM171A2 (family with sequence similarity 171 member A2)
- MECOM (MDS1 and EVI1 complex locus)
- SETDB1 (SET domain bifurcated histone lysine methyltransferase 1)
- MED25 (mediator complex subunit 25)
- NACC1 (nucleus accumbens associated 1)
- BCAM (basal cell adhesion molecule (Lutheran blood group))
- MAP1S (microtubule associated protein 1S)
- SOX12 (SRY-box transcription factor 12)
- ZNF695 (zinc finger protein 695)
- SAMD1 (sterile alpha motif domain containing 1)
- PRKRA (protein activator of interferon induced protein kinase EIF2AK2)
- SAMD10 (sterile alpha motif domain containing 10)
- ZNF579 (zinc finger protein 579)
- SINHCAF (SIN3-HDAC complex associated factor)
- DNMT3A (DNA methyltransferase 3 alpha)
- OST4 (oligosaccharyltransferase complex subunit 4, non-catalytic)
- MSI1 (musashi RNA binding protein 1)
- CRIPT (CXXC repeat containing interactor of PDZ3 domain)
- ISYNA1 (inositol-3-phosphate synthase 1)
- LEMD1 (LEM domain containing 1)
- MEIS1 (Meis homeobox 1)
- RBM38 (RNA binding motif protein 38)
- RPS7 (ribosomal protein S7)
- RAVER1 (ribonucleoprotein, PTB binding 1)
- DYRK1B (dual specificity tyrosine phosphorylation regulated kinase 1B)
- ZNF93 (zinc finger protein 93)
- SIX3 (SIX homeobox 3)
- PBX2 (PBX homeobox 2)
- IER5L (immediate early response 5 like)
- E2F5 (E2F transcription factor 5)
- IMPG2 (interphotoreceptor matrix proteoglycan 2)
- SLC29A2 (solute carrier family 29 member 2)
- CLDN6 (claudin 6)
- BRD4 (bromodomain containing 4)
- RPS27A (ribosomal protein S27a)
- TMEM221 (transmembrane protein 221)
- ZNF679 (zinc finger protein 679)
- FGFRL1 (fibroblast growth factor receptor like 1)
- CMTM7 (CKLF like MARVEL transmembrane domain containing 7)
- MRPL3 (mitochondrial ribosomal protein L3)
- CDR2L (cerebellar degeneration related protein 2 like)
- ZNF467 (zinc finger protein 467)
- SBK1 (SH3 domain binding kinase 1)
- FAM90A1 (family with sequence similarity 90 member A1)
- CTXN1 (cortexin 1)
- TIMCC (TIM double twin CX3C motif chaperone)
- H2AX (H2A.X variant histone)
- NR2F6 (nuclear receptor subfamily 2 group F member 6)
- ZBTB12 (zinc finger and BTB domain containing 12)
- RPP38 (ribonuclease P/MRP subunit p38)
- C2orf15 (chromosome 2 open reading frame 15)
- PHACTR4 (phosphatase and actin regulator 4)
- LYPD6B (LY6/PLAUR domain containing 6B)
- CHERP (calcium homeostasis endoplasmic reticulum protein)
- ZNF738 (zinc finger protein 738)
- ZNF503 (zinc finger protein 503)
- UBE2E3 (ubiquitin conjugating enzyme E2 E3)
- EHMT2 (euchromatic histone lysine methyltransferase 2)
- FOXP4 (forkhead box P4)
- TMPRSS3 (transmembrane serine protease 3)
- C1orf159 (chromosome 1 open reading frame 159)
- AGBL5 (AGBL carboxypeptidase 5)
- CLDN9 (claudin 9)
- MDK (midkine)
- ZSCAN16 (zinc finger and SCAN domain containing 16)
- FBRSL1 (fibrosin like 1)
- MFAP2 (microfibril associated protein 2)
- EMX2 (empty spiracles homeobox 2)
- SF3B4 (splicing factor 3b subunit 4)
- PTRHD1 (peptidyl-tRNA hydrolase domain containing 1)
- LIPT2 (lipoyl(octanoyl) transferase 2)
- DPY30 (dpy-30 histone methyltransferase complex regulatory subunit)
- RCN2 (reticulocalbin 2)
- PGLS (6-phosphogluconolactonase)
- ZNF670-ZNF695 (ZNF670-ZNF695 readthrough (NMD candidate))
- VPS72 (vacuolar protein sorting 72 homolog)
- KLHL14 (kelch like family member 14)
- C2orf68 (chromosome 2 open reading frame 68)
- MED26 (mediator complex subunit 26)
- BLACAT1 (BLACAT1 overlapping LEMD1 locus)
- USP21 (ubiquitin specific peptidase 21)
- LHX1 (LIM homeobox 1)
- HDGF (heparin binding growth factor)
- DDA1 (DET1 and DDB1 associated 1)
- CAMKMT (calmodulin-lysine N-methyltransferase)
- ZSWIM4 (zinc finger SWIM-type containing 4)

Gene list: LINC01833
